Organism: Gallus gallus
Source: Gene Ontology annotations
Aspect: biological process
Evidence codes: IBA biological aspect of ancestor; IEA electronic annotation; ISS sequence or structural similarity

Genes annotated directly (4):
- MERTK (MER proto-oncogene, tyrosine kinase): involved in, IBA; IEA
- LEP (leptin): involved in, ISS
- ANXA11 (annexin A11): involved in, IBA; IEA
- ANXA1 (annexin A1): involved in, IBA; IEA; ISS

Genes annotated directly: involved in, IEA (16):
MESDC2, PECAM1, ITGB2, GULP1, NCF2, GAS6, TLR4, TM9SF4, LRP1, LEPR, NCF4, RAB11FIP2, TREM2, MYD88, ABL1, TAFA4

Genes annotated directly: involved in, IBA (5):
AXL JMJD6 LTAP1 MST1R PLD4

Further genes annotated to more specific terms (42):
- A0A8V0XYT9
- ARHGAP12 (Rho GTPase activating protein 12)
- ARHGAP25 (Rho GTPase activating protein 25)
- BECN1 (beclin 1)
- BIN2 (bridging integrator 2)
- CDC42 (cell division cycle 42)
- COLEC12 (collectin subfamily member 12)
- ELMO1 (engulfment and cell motility 1)
- GSN (gelsolin)
- HAVCR (hepatitis A virus cellular receptor homolog)
- INFG (interferon gamma)
- ITGAV (integrin subunit alpha V)
- ITGB3 (integrin subunit beta 3)
- MEGF10 (multiple EGF like domains 10)
- MFGE8 (milk fat globule EGF and factor V/VIII domain containing)
- MYH9 (myosin, heavy chain 9, non-muscle)
- MYO1G (myosin IG)
- NOS2 (nitric oxide synthase 2)
- NR1H3 (nuclear receptor subfamily 1 group H member 3)
- PIKFYVE (phosphoinositide kinase, FYVE-type zinc finger containing)
- RAB14 (RAB14, member RAS oncogene family)
- RAB20 (RAB20, member RAS oncogene family)
- RAB34 (RAB34, member RAS oncogene family)
- RAB38 (RAB38, member RAS oncogene family)
- RAB39A (RAB39A, member RAS oncogene family)
- RAB42 (RAB42, member RAS oncogene family)
- RAB7A (RAB7A, member RAS oncogene family)
- RAB7B (RAB7B, member RAS oncogene family)
- RAC1 (ras-related C3 botulinum toxin substrate 1 (rho family, small GTP binding protein Rac1))
- RARA (retinoic acid receptor alpha)
- SCARB1 (scavenger receptor class B member 1)
- SH3BP1 (SH3 domain binding protein 1)
- SRPX (sushi repeat containing protein X)
- TGM2 (transglutaminase 2)
- THBS1 (thrombospondin 1)
- TIMD4 (T cell immunoglobulin and mucin domain containing 4)
- TMEM175 (transmembrane protein 175)
- VAMP7 (vesicle associated membrane protein 7)
- XKR4 (XK related 4)
- XKR6 (XK related 6)
- XKR7 (XK related 7)
- XKR8 (XK related 8)

GO term: phagocytosis
A vesicle-mediated transport process that results in the engulfment of external particulate material by phagocytes and their delivery to the lysosome. The particles are initially contained within phagocytic vacuoles (phagosomes), which then fuse with primary lysosomes to effect digestion of the particles.
Identifier: GO:0006909
Parent terms: is a endocytosis
Child terms with annotated genes: phagolysosome assembly (11); phagocytosis, recognition (3); phagocytosis, engulfment (18); Fc-gamma receptor signaling pathway involved in phagocytosis (3); apoptotic cell clearance (20)
